Gene set: positive regulation of synaptic plasticity
Species: Homo sapiens
Database: Harmonizome dataset GO Biological Process Annotations 2025
Description: A process that increases synaptic plasticity, the ability of synapses to change as circumstances require. They may alter function, such as increasing or decreasing their sensitivity, or they may increase or decrease in actual numbers. (Gene Ontology, GO_0031915)
Link: http://amigo.geneontology.org/amigo/term/GO:0031915
Set type: biological process
Association: gene-biological process associations from curated gene annotations
Measurement: association by literature curation

Genes (7):
ANAPC2, ADCY8, CDC20, EPHB2, NEUROD2, DBN1, CPLX2
